Transcription factor: SOX7 (SRY-box transcription factor 7)
Species: Homo sapiens
Database: ChEA3 tissue library, heart
Content: genes co-expressed with the factor in samples of this tissue

Co-expressed genes (300):
BCL6B ROBO4 CD34 CDH5 CLEC1A ESAM PDGFB ARHGEF15 ITM2A TCIM PCDH12 CARD8 ERG FLT4 NRN1 STOM GIMAP6 GIMAP5 S1PR1 DIPK2B PITPNM2 CYYR1 MYCT1 RHOB THBD
SH2D3C SCARF1 FUT1 ICAM2 DOCK6 PLXDC1 LCP2 CEACAM1 CD93 MT-CYB CDH23 CYTH1 IL3RA MTMR10 CREB5 CBFA2T3 EMCN GPR4 VSIG2 EFCC1 HBEGF SHANK3 DLL4 MMRN2 FAM110D
NDUFAF5 GIMAP4 PABIR1 CMPK2 MT-ND1 NOSTRIN ADGRG1 ZFP36L2 USP2 IFIH1 SMTN SEMA6C IBA57 LIMS2 CLEC14A PITPNC1 TNFSF10 MAP3K14 PMP22 LOXHD1 ABI3 DAZAP2 ETS2 HSPA12B GIMAP8
CARD10 PRKAG2 PALMD MGST2 LHX6 TSPAN18 RASIP1 DECR1 SLC43A3 CA8 DNAJA4 NOAZFP TOB1 SLC12A7 TP53INP2 TDRD10 FN3K PTGR2 GALNT18 MGAT4A MTUS1 NIPSNAP3B UBE2B MFNG SCHIP1
DBNDD2 PLEKHG1 NRARP MPZL2 CAMTA1 STARD8 ITIH5 TMEM143 USHBP1 PPP1R16B SEMA3G CD74 FHIT NFKBIA RP11-693N9.2 C1orf115 COQ2 N4BP2L1 PTPRB CX3CL1 RBM17 CLK1 A2M PRR29 RAPGEF5
AQP1 TRIM69 APOLD1 IKZF5 ARHGEF7 C11orf71 TIMM21 SNRNP35 HEYL EFNA1 ENPEP CDK18 EDNRB MCAM JMJD6 ICOSLG LPAR6 OLFML2A RGS6 RNFT1 KLF6 CA4 MT-ND2 SELP MS4A2
SCN4B FLT1 ECSCR CRYAB TMEM273 MEOX1 FOSL2 GCH1 EFHD1 GIPC3 UBE2D1 INPP5D NDUFA3 GNG7 GALNT16 APOL3 LDB3 TM2D3 GIMAP7 PHYH RBFOX1 MPC1 PTGER4 TM4SF18 ADHFE1
GATA2 RGCC BIRC3 MT-ND4 SLC4A3 RPIA GAS7 PPP1R3G ACO2 GOT2 ATP1A3 DLL1 ADCYAP1R1 SELENOK INPP1 SPARCL1 GRK5 HLA-E MCF2L C6orf136 MAOB MPIG6B KLF4 RILP PRKACA
DRC8 EIF4E3 HSPB8 RILPL1 APOOL MSRA LYL1 NDUFB4 YBX3 NDUFA9 PTPRE PCDHB16 FES COL15A1 CLDND1 NDUFC1 TSHZ1 GPRC5B COX6A2 DUSP22 LYRM1 CDKN2C CKM SLC6A1 NDRG4
MT-ATP6 AC255361.1 PIP5K1B ATP5MK EPM2A TSPAN12 C1orf21 GNGT2 TTYH2 SLC2A4 FBRSL1 LTBP4 TRIM63 ARL15 CNNM4 CD58 ARMH3 PTP4A3 ZNF540 CDADC1 RAB12 GIPC2 CASP12 TRAK1 MYO15B
CKMT2 NPIPB3 ECHDC2 MCCC2 MAPRE2 PKIG ADRB1 ARMCX1 TBC1D8 MAPKAPK2 IFI44 CAV2 H2BC21 RIPK3 LDB2 ASAH1 GATB PLSCR1 MRPS28 PLA2G4C CLYBL NDUFB9 CALCRL MGST3 CH507-9B2.1
DNAJB4 SRL OGDH ANKRD29 SOX10 HPCAL1 PTGDS CHRAC1 SLC28A1 ACSS1 ALDOC FCHSD2 PLA2G5 MYO18A ARHGAP27 PDHA1 ZFP36 ANKRD9 SLC25A4 NOD2 DNAJC19 NDUFA7 TENT5A MEF2D PECAM1
